Disease: Hepatolenticular Degeneration
Species: Homo sapiens
Database: DisGeNET, curated associations
UMLS: C0019202
Class: Disease or Syndrome

Associated genes (24):
- ATP7B (ATPase copper transporting beta): score 1.00; CLINGEN, CTD, GENOMICS_ENGLAND, ORPHANET, UNIPROT; 136 papers
- ANXA5 (annexin A5): score 0.50; CTD; 1 papers
- CP (ceruloplasmin): score 0.40; CTD; 3 papers
- APOE (apolipoprotein E): score 0.36; CTD; 1 papers
- PRNP (prion protein (Kanno blood group)): score 0.33; CTD; 1 papers
- AHCY (adenosylhomocysteinase): score 0.32; CTD; 1 papers
- IL6 (interleukin 6): score 0.32; CTD; 1 papers
- LOX (lysyl oxidase): score 0.32; CTD; 1 papers
- TNF (tumor necrosis factor): score 0.32; CTD; 1 papers
- IL10 (interleukin 10): score 0.31; CTD; 1 papers
- LOXL2 (lysyl oxidase like 2): score 0.31; CTD; 1 papers
- A2M (alpha-2-macroglobulin): score 0.30; CTD; 1 papers
- ASMT (acetylserotonin O-methyltransferase): score 0.30; CTD; 1 papers
- BHMT (betaine--homocysteine S-methyltransferase): score 0.30; CTD; 1 papers
- CAMK2A (calcium/calmodulin dependent protein kinase II alpha): score 0.30; CTD; 1 papers
- CXCL8 (C-X-C motif chemokine ligand 8): score 0.30; CTD; 1 papers
- NDUFB7 (NADH:ubiquinone oxidoreductase subunit B7): score 0.30; CTD; 1 papers
- PPP3CA (protein phosphatase 3 catalytic subunit alpha): score 0.30; CTD; 1 papers
- PPP3CB (protein phosphatase 3 catalytic subunit beta): score 0.30; CTD; 1 papers
- SNCA (synuclein alpha): score 0.30; CTD; 1 papers
- TIMP1 (TIMP metallopeptidase inhibitor 1): score 0.30; CTD; 1 papers
- SDHAF2 (succinate dehydrogenase complex assembly factor 2): score 0.30; CTD; 1 papers
- ANKS1B (ankyrin repeat and sterile alpha motif domain containing 1B): score 0.30; CTD; 1 papers
- HAMP (hepcidin antimicrobial peptide): score 0.30; CTD; 1 papers
